Organism: Homo sapiens
Source: Harmonizome dataset Pathway Commons Protein-Protein Interactions
Set type: interacting protein
Association: protein-protein associations from low-throughput or high-throughput protein-protein interaction data
Measurement: association by data aggregation

Genes (307):
EPHB2, ATM, NGFR, UBE2I, CD40, ANAPC7, ABL1, HSPA8, CAMK2A, ACAD11, CDK9, BCR, GAK, ACVR2B, MAPK6, PRKCA, EGFR, AAK1, STK16, PDHA1, SRC, HNRNPU, MERTK, SMAD4, ATR,
MTOR, ADAM28, PDE4A, CDK5, ABL2, HNRNPA3, RPL38, MAPK8, PRKAA1, CSNK1A1, KIT, XIAP, CASP8, BMPR1A, STAT1, CAMK2G, AP2A1, SIK3, CSK, MELK, NEK11, CSNK1G3, CSNK2B, ATAD3B, CYLD,
EPHA7, CASP12, BRD4, DYRK1A, TNK1, CARD11, HADHB, AFF4, FYN, PSMB5, PDS5A, MAP3K11, MAP3K3, JAK2, ACTN4, CAMKK2, SLK, BRAF, TRAF6, CDK12, AP2B1, SACK1A, TUBB, HECTD3, TUBA3C,
HIPK1, EPHA2, TTN, EIF2AK4, MYH10, PRKCD, ACVR2A, NEK9, FGFR1, MAP2K3, SOD2, NFATC2, DCK, AURKA, VIM, PTPN18, JAK1, ECHS1, LRRK2, TBK1, CAD, COQ8A, AXL, RIGI, C2CD5,
RPS6KA3, KDM3A, CALM1, AZI2, BMP2K, PTK2B, RPS14, ANAPC5, EIF3J, AURKB, VDAC1, TAOK1, CSNK1D, GSK3A, CSNK2A2, NUAK1, YES1, INPPL1, RNF31, PTK6, STK4, FRYL, ULK3, LIMK2, TNFRSF1A,
EPHB1, GEMIN4, CARD6, CDK7, PCMT1, BIRC2, UBC, IKBKE, ATP5F1A, TNFAIP3, CCNH, GXYLT1, MAP4K2, BRD3, SPEG, TRAF2, KIF14, RIPK1, EPHB4, TRAF3, MLLT1, ITCH, ACTB, MAPK10, CDK1,
MARK3, NAT16, AHRR, MAPK9, DOK1, AP2M1, TEC, KCTD12, RPS6KA1, MST1R, BTK, CDK13, SRRM2, PELI3, IRAK1, ATF2, BIRC3, ANXA2, MAPK14, MAP4K5, MAP2K2, ANP32A, TLR2, FABP5, SHC1,
UBE4A, TMEM94, MNAT1, CSNK1E, EZR, DOK2, MAVS, PRKAB1, ATP5F1C, PRKD2, TYK2, CASP1, PIP4K2C, GAPVD1, TMX1, RPS6KA2, HSPA6, EIF2AK1, BCL10, SEC16A, TAOK3, ACVR1B, CARD16, PRKDC, TRAF4,
MYH9, TUBA1B, PTK2, GSK3B, ACVR1, ATP5F1D, SMURF1, MARK4, CFLAR, MAPK3, IKBKB, LSM14A, LYN, MYC, GRAMD1A, PSMA7, CDK2, PRMT2, GAPDH, MYD88, TGFBR1, RPL36, PAK4, MARK1, ARAF,
ATP5F1B, CAMK2B, TAB2, TUBB2B, CSNK2A1, OAS3, NLK, SIK2, PRKCQ, WEE1, ACOX3, NOD1, UBE2N, SYK, NTRK1, FER, TRAF5, TAF1, ADK, MAP3K7, TNK2, MARK2, UBE2V1, PSMA6, NCK2,
PDPK1, PKN1, NQO2, DDR1, G3BP1, STAT4, TNFRSF14, LIMK1, MAP2K6, HSPA1L, NOD2, PDK3, UBE2D1, ENO1, HCK, GFPT1, ALPK3, TAB1, HSP90AB1, FRK, TESK2, MAP3K4, ADCK1, PHB2, PRKCB,
TRAF1, MAP4K3, IKBKG, ALDOA, BAG6, ALK, TLR4, PLK4, TBKBP1, MAPK1, PRKAB2, MAP3K1, CHUK, MAP2K7, DCTPP1, HRNR, TNIK, SSB, TANK, MAP3K2, ACTG1, MAP2K4, PKMYT1, NRF1, HSP90AA1,
TUBB4A, PKN3, CAMK2D, MYO1D, CLK1, HSPA2, MAX

Set: RIPK2
receptor-interacting serine-threonine kinase 2. This gene encodes a member of the receptor-interacting protein (RIP) family of serine/threonine protein kinases. The encoded protein contains a C-terminal caspase activation and recruitment domain (CARD), and is a component of signaling complexes in both the innate and adaptive immune pathways. It is a potent activator of NF-kappaB and inducer of apoptosis in response to various stimuli. [provided by RefSeq, Jul 2008] (NCBI Entrez Gene Database, 8767)
Link: http://www.ncbi.nlm.nih.gov/gene/8767
